# CCRT CEM (part 1 of 2)

Organism: Homo sapiens
Source: Harmonizome dataset BioGPS Cell Line Gene Expression Profiles
Set type: cell line
Association: gene-cell line associations by differential expression of gene across cell lines
Measurement: gene expression by microarray

High expression (3140):
LOC441204, INKA2, ITGAL, POU5F1B, DLGAP1, MSMB, GCNT4, BTG4, DUX4L8, SBSPON, TSPY1, NPY2R, MEPE, LAMB4, PYY2, KRT31, ADCY10, KCNA2, KCNA3, BPNT1, DAGLA, ZNF415, ACTN2, TFAP4, SLC35F5,
LMAN1L, WIF1, SLA, NOTCH4, NOP14-AS1, SLC25A31, KIR3DX1, ATXN8OS, OR7A5, SKIL, KCNQ1DN, DCC, THRA, CDH20, SUZ12P1, SH2D1A, H1-6, H1-1, GABPB1-IT1, HAND2, IBSP, HOXA3, CTSW, AFF2, PNLIP,
SI, IFNA21, GDPD2, HTR1D, ACSBG1, SMIM14, RUSC2, ANKRD53, IGSF6, ITGB2, KCNA10, SNX29P2, SPEF1, C8A, AVIL, ANKMY1, ARFRP1, VRTN, ZNF335, TEX11, TEX12, SLCO1A2, FBXO40, SFRP5, PRDM9,
RNF122, P2RX1, DENND1C, CNGB3, ZNF81, ZNF80, SCARF1, DOCK2, TSBP1, C6orf15, GNL3LP1, TCL6, LOC646934, IL13, MROH9, ZNF141, THNSL1, HPSE2, MBTD1, TCP10L, PCDHGA1, PHF7, OR1E1, DRD3, TMSB4Y,
VHL, SMR3A, GABRR1, HSD17B3, ZFHX2, CLEC4M, POU6F2, MEFV, NPHS1, HNRNPM, SLC6A13, SLC11A1, SPATA1, NIPAL3, POM121L9P, F2RL2, BRD7P3, TNP2, TNP1, LOC100507397, ADAM5, WFDC8, LOC100131532, IGFALS, CAMK2B,
MKRN3, ZNF549, TIGD6, NRL, EVX1, DUOX2, CDHR2, BICRA, CYP2A7, CYSLTR1, MIA2, CXCR2, CXCR6, AQP6, AQP7, POM121, S100A12, SERPINB10, SERPINB13, UBQLN3, TNR, RNLS, DRC8, CST8, CST5,
EPB41L4A, SYN3, SLC14A2, SLC13A1, RAD21L1, RFX1, IBA57, KERA, GNA15, SEMG2, NEUROG1, CCL23, ACOXL, NPPA, FAM182A, KRT1, SPTBN4, PCDHGB6, ZNF362, GRK2, GP1BA, MORC1, RNF19A, CCDC9, SKAP1,
KIR3DL1, NAG18, SPAG11A, FEZF2, LILRP2, LOC254896, KCNC1, GRIA3, CLK3, ONECUT2, SETMAR, ZNF471, ZKSCAN4, LOC57399, IL12B, ZNF674, MCF2, PIP4K2B, TRBV10-2, KANK3, AGO4, SH2D3C, ALOX15B, LPAR4, H3C12,
PCYT1B, ADAMTS8, PSORS1C1, ALDOAP2, NR2E3, LST1, MSTN, PPEF2, ASIP, CHRM2, FGF16, EXOC6B, APOL2, LCP2, GCM2, CD8A, PIK3R4, REEP2, SPTLC3, KIR2DS4, NDUFAF5, OR2H2, DCAKD, BIN2, FAM182B,
FOXP3, AGBL3, MSH4, FOXO4, CCNK, PSG11, GMIP, ADRA1A, LOC647070, FRMPD4, TGM4, NOL10, LOC100294145, GRIK1, GLRA1, PPP1R3A, GUCA2A, PF4V1, ADAM20, ZPR1P1, IL32, RHPN1-AS1, AZU1, PLA2G1B, DNAH6,
TNMD, CLN8, CDC14A, OR5I1, MYOZ3, POLG, POLL, IL17A, MGC12488, GTPBP10, LPA, ICAM2, NEUROD6, GHRH, OPHN1, SLIT1, TET3, PSD4, CD3D, CD3E, MADCAM1, DEF6, EYA3, GRM4, HOXB3,
CEP41, NOCT, HRG, CFAP68, AMELX, LRTM1, XYLB, SERHL2, DNAH2, CENPO, ANKRD36BP2, EPHB6, ANP32A-IT1, HES2, IGLV4-60, SLC22A6, ABCA6, RNF39, RNF32, IFNA6, DNAH3, SCAI, MAP2K7, IKZF1, CDR1,
LUZP2, SPN, ATP2A3, GRP, NPY6RP, TSHZ2, PRDM14, MPL, TAS2R16, LIMD1, KRT76, H2AP, ZNF155, NT5M, CRYGC, SLC44A1, MSI1, GNRHR, KHDRBS2, GNRH2, GNRH1, PELP1, RPGR, ZBTB39, MTHFR,
LOC202181, APOBR, FLJ21369, TTPA, RLN2, MDM4, KCNE2, HEXA-AS1, OXCT2, BPY2, LOC257152, SLCO1B1, CA10, GLRA3, CEP97, KAT5, ZNF613, EDDM3A, CACNB2, CACNB4, GNAT1, GNAT2, F7, INS, TPSD1,
SFTPC, CA4, NFKBIL1, TRGV5, TRPV5, ASMT, ELOA2, SLC5A12, H2BC13, ESPN, BRS3, KIR2DL5A, CA1, ZNF234, KIAA0408, CORO1A, GPR22, SHCBP1L, SIRT5, SIRT4, PBOV1, RPE65, ATP1B4, FABP2, PPP4R3B,
MED12, ADH1C, OLFM4, PCDHB17P, CEP152, SIGLEC8, SIGLEC6, ZNF44, CYP2U1, LILRB2, PRX, HSD3B2, TBR1, PLCH1, NUDT1, PHF24, APOA4, CACNA1I, SLC15A1, SLC22A13, LRCH4, KCNJ5, UCP3, REPS1, TEF,
IGKV1-5, CCL7, C8orf44, UMOD, PACS1, IL5RA, SIRPB1, CRISP3, CRISP2, TRPC3, TRAV8-3, PZP, TERT, KCNB2, DPEP2, GLYAT, SOX14, HUWE1, TNNI1, CD160, MUC6, THAP3, BTC, CD209, VEZT,
CYP2A13, HTR5A, H2AC15, CD1C, EMSY, SERPINA10, PWAR5, LOC100287590, ZNF208, CTRC, TRMT61A, TRD, SLC26A1, DGCR11, AP5S1, GPR162, LOC100287387, NPAP1, FMNL1, MED25, SEPTIN6, FGF21, HTR7, SPOCK3, RASL10A,
PDE6C, RBM17, ZNF10, KLRC4, CYP11B1, CFAP70, CD5, CD6, CD7, ABCC8, IFNA4, ZNF780B, XPNPEP2, LHCGR, GJA3, TMEM144, HABP4, ELAC1, GPR3, AKAP4, GUCA1B, ADAM3A, SLC22A14, FAM153A, LINC00597,
RS1, GGTLC2, RALGPS2, PCDHA2, NKX2-5, POMC, PRB4, WSCD2, CACNA1G, SLC25A16, VIP, MAGEB3, PRKN, CHODL, OR7C1, PRPS1L1, CLDN8, GAST, CPS1-IT1, AMHR2, LINC00652, CYP3A7, LRIT1, CLCA3P, S1PR2,
SLC19A4P, PRKCG, PPIL6, GPATCH4, RABEP1, FLT3LG, IL5, FKSG49, MCF2L2, TLR8, BTBD8, GDF10, GZMA, PDE1B, PDE12, CCNT1, TBX6, TBX5, CFAP43, ZNF254, ZNF257, LOC1720, FAAP24, ADGRB1, MYOG,
GABARAPL3, CCR4, CCR8, CTNNBL1, CSN2, KIAA0586, FLJ11292, SASH3, RECQL5, PHLDB1, AP3B1, DENND3, SOCS7, SAMD14, PCDH11X, PCDH11Y, KIF25-AS1, MSH3, MUC3A, PNPLA2, GPR85, GDF3, GDF2, ASIC4, HCFC1,
SMCP, LTA, CNGA3, CDKL1, CDKL2, KIAA0509, SLC22A8, TAF13, HTR3A, CCHCR1, MAGI1, LY6H, CRYBB2P1, TSPAN7, ZNF442, ZNF385D, NPVF, DOK2, EMILIN2, GVINP1, SRPK3, ASB8, NHLH1, ZNF609, CYLC1,
CATSPERB, C3orf36, ACSL6, NEURL1, CYP2C8, APOBEC3F, SLC2A4, CEACAM4, PKD2L2, SPRR2C, SPATA31C2, SCAND2P, BMP10, GLP1R, ZNF222, ZNF225, KCNQ4, KCNQ3, PLN, KIR2DL3, KIR2DL2, KIR2DL1, EMID1, PLEKHA2, TRPC7,
MYH1, MYH8, CAPN6, CLDN17, CLDN18, TYROBP, IGH, ARVCF, OPRM1, OR10H3, ZC3H7B, NIN, OTOF, SPMAP2, BMPR1B, ALDOB, SELE, RNF17, CORT, RNF25, MYO15A, EDDM3B, PLA2R1, CA3, SCNN1D,
CLCA2, MSL2, PATJ, CYP11B2, RFPL3S, ITIH4, TMEM212, LLGL1, POU6F1, MNMIP1, ZNF85, CNTN5, ST20, TASL, HOXC8, RAB28, LEP, L2HGDH, PTCRA, TCF15, C11orf16, GALNT6, AGAP2, MTRF1L, ARMCX4,
RANBP3, LRRC41, IL17RA, DOHH, SUPT20H, SPAG8, PODNL1, CYP39A1, TOMM40, CDK5RAP2, KCNH6, LMBR1L, VPS16, FHL5, GNL1, RAB33B, CD68, EPN1, AKAP13, KRI1, CEBPE, ITFG2, METTL5, HNRNPUL2, GTPBP1,
ARL4D, NAAA, ZNF675, KIF1C, OPRPN, RHO, GAD2, TRHR, PBRM1, TBL1Y, ZNF79, AMN, FAM66D, MGAT4C, CXCL13, ABCD2, MMP25, ZNF701, TUT4, KAT8, PPP6R2, ERN2, ASCC2, CRP, SH2B1,
HP1BP3, PEAK1, NACA4P, KDM5C, IRF2BP1, SART1, RASL12, CT62, TUT1, PPARA, GIT1, XRCC2, TMEM109, NACA2, ZNF665, DGKE, UTP14A, CEP104, ABHD5, ITGA2B, SNRPA, ZBP1, ZNF444, ZNF205, KLK14,
THAP4, EPCIP, POU1F1, CRYBB3, TRPV6, HCRTR1, MTM1, ZNF84, NPY4R, DAXX, PTPRA, GNG13, ENGASE, CSHL1, SEMA6C, ELAVL3, LUZP1, SLC28A1, P2RY4, KNL1, XRCC1, DLGAP2, SLC26A3, FCAR, NCAPD2,
ADRB1, GMFG, SNW1, KIF22, ZNF287, TTF1, TRMT5, PADI4, POLE, CSNK2B, FZR1, FBXW10B, TRIM10, THAP9, DHX34, PKD1L1-AS1, MMP28, FUZ, ZNF253, RCE1, POTEKP, ADRA2C, POGZ, BAZ1B, KIAA0040,
SREK1IP1, PLCG1, SEPTIN9, LSM14B, UBB, CEACAM8, FOXD3, C19orf53, ELAVL1, ZNF492, TSSK1B, DMP1, NMRK2, SLC8B1, LPAL2, EVL, FAM111A, GLE1, DUSP7, FGL2, DSTNP2, FASLG, ZNF384, LMF1, SEMA3E,
CDC5L, RND2, USP53, PHF3, CABIN1, CARHSP1, PRR11, CALM3, SLC4A10, RBM15B, MOS, HAUS2, UNC45A, MAP1S, MYL10, RBMY2FP, GTSE1, FAM224A, UBE2NL, PRB3, TMUB2, ZMYM6, PDHA2, ARHGDIB, ACIN1,
ATXN3, PCDH12, IFT27, HNRNPU, FBRS, LRRC19, SPIDR, HNRNPUL1, PDGFB, OCM2, SCD5, H4C3, ATG13, TSR2, ZNF814, NOL12, MYH11, CHMP7, IQCC, ROBO3, B4GALT7, SBNO1, NNAT, MS4A3, HTR6,
TINF2, BRPF1, ARMC7, CCL17, LOC100507630, NSD1, SMARCD1, ZNF157, HOXA6, USF2, RAB8A, BTBD2, CCND3, PTPA, INF2, DHX30, AKAP8L, SRD5A3, CSNK1G1, MBD3, CPTP, MAN2B2, ZSCAN12, FRG1, NPAS1,
RAB3IL1, ETV7, GP6, ZNF197, CLEC4A, VPS52, KLHL23, CPNE7, DPYS, IRAK4, LILRA4, VPS4A, KCNF1, DSG1, UBE2C, KRT85, ACSM1, PLEKHO1, ZNF350, LETM1, DHDDS, CCDC144A, CYREN, EDEM2, FCER1A,
TRAF2, ABO, HDAC6, FURIN, LOC644450, FAF1, ITPKC, ARL6IP4, HCN4, TRIM25, MTOR, ZNF160, RASAL2, MYLK3, RHOG, PRKAR1B, CASS4, NEUROG3, METTL2B, TPR, ITM2C, MAG, DSPP, MKI67, CNPY3,
KIF24, KRT38, RALY, MPP3, CIC, DUS1L, MTHFS, TRIM26, CHMP4A, RPL7, TMEM50A, CGGBP1, MYO7A, TIMM8A, C2orf68, POLH, CYRIB, MED16, FBXO4, CD82, POLA1, CIZ1, HAGH, MRPL57, FDPS,
CSTPP1, RNPS1, UBXN2B, ALS2CL, MAPRE2, SEMA7A, NOC2L, MS4A2, SPTAN1, TLL1, GCDH, KCNJ13, IGKV4-1, NOP53, PCNX1, GTPBP3, STN1, SNRNP200, ARSF, CD47, GTF3C5, NOTCH1, TNFSF8, H2AX, RBMX,
HMGN2, ACTN3, EEA1, CDY1, DOCK5, SPTBN2, NSUN6, PARP8, FUT7, MRPL28, INVS, MAP3K2, PPP6R1, CYP2D6, MAPK3, PPP2R1A, SEMA4D, MYH2, IDH3G, AFF1, SETD1B, RGS6, FUT5, EFCAB11, VDR,
RBMX2, MRPS11, DPPA4, CNOT4, PTH, RERGL, PRB1, ZNF611, ACKR5, IGHA1, SPI1, NFYC, RAPGEF4, RUNX1, RXFP3, IK, LRAT, FYB1, KCND2, HLA-DRB4, PPP4R2, LOC100130331, PARP16, FCN1, ZMYM5,
NGDN, SMG1, BAZ2A, DEFB4A, OSTF1, BTBD7, MYF5, GPALPP1, ARHGAP26, PRDM1, ZNF749, SYCE1L, KANSL1L, ATXN2L, CCZ1, GRK4, CLASRP, TSGA10, OR2H1, POU3F1, ITGAM, ZNF117, LOC100129648, SYT2, SMPD3,
DENND2D, GBX2, CPN2, CDADC1, IL26, RASA3, ROS1, HPCA, AIF1, MNDA, TCAP, TRBC1, ERG, CA5A, PLAC4, CRHBP, ZNF750, KRT19P2, HERC3, CHRNA1, SIRPG, DNTT, LYL1, CCL18, HCK,
P2RY10, CRHR2, CD244, CD52, SPATA7, PIN1P1, TMEM209, ITM2A, NOX1, HHLA2, PRSS1, STXBP5L, RGS14, KIR2DS2, KIR3DL3, GABRP, PLEKHS1, FCN2, SCGB2A1, SLC27A6, LIMS2, H3C2, RBM12B-AS1, ANKRD7, KIR2DS3,
GRAP2, CYP7B1, INPP5J, COPG2IT1, DNAH7, ZNF391, ZBBX, PSTPIP1, AMPD1, MMRN1, ALDH1A2, RHOH, DHRS9, TSHR, ST8SIA4, SLC22A7, SAA3P, MYL7, TBXT, NRXN1, MPZ, TAS2R10, CYP26A1, IL2RA, KRT75,
ATG16L1, WNT8B, FOXJ1, ZNF343, FAM106A, CCDC30, CX3CR1, ATP8B3, IVL, ZNF556, ABCG4, TRAT1, SPRR1A, SPRR1B, OGN, GIMAP4, GYPA, DIRAS2, LRRC2, COL8A2, PRL, KCNJ1, TKTL1, GAS8-AS1, ZNF816,
SYNPO2L, KRT24, ZNF667, CELA3B, PDIA2, MUC2, NXPH3, SLC16A10, CD1E, SPAM1, ALOX15, DUX1, SACK1E, CHRND, LILRA2, CD4, CD2, ZRSR2, LAPTM5, TMPRSS11E, TARP, HNF4G, SLC22A11, TBX21, ST8SIA3,
E2F2, AFDN, SVEP1, APC2, THPO, HPR, CALCA, CBLN1, LOC389906, TEK, CDK6, PRKCQ, SLC9A2, SLC12A5, CCR3, CCR7, TACR2, PPP1R16B, ACE2, LTK, GPSM3, SLC22A1, MYB, PILRA, SERPINA7,
TSPAN2, ZNF440, CYP4F8, USP49, SLC1A6, SLC1A7, FMO1, STX11, MGAM, MYH3, MYH4, ZNF528, BCL11B, KIF13A, CLEC10A, FMO6P, GNGT1, GRM7, KCNV1, MYH13, CALCR, H1-5, KMO, MOG, BRINP3,
STYK1, GKN1, UGT2A3, PCDH8, SGK2, PTGER3, ZXDB, CCAR2, IKZF2, CDH8, LEF1, RASGRP2, RAG2, ZC3H4, PGGHG, DKFZP434C153, RAPGEF3, CLEC11A, GPATCH8, FCF1, SEC24C, CPEB3, SETD5, SORCS3, SCTR,
PNO1, MTUS2, HP, KRT12, GP1BB, NFKBIB, SLC2A2, DAPP1, KRT8P12, ZNF669, PNLIPRP1, SNRNP70, KIR3DS1, CRYBB1, RFXAP, VPS39, MOBP, TEAD3, KIAA0232, KAT6B, SUMO4, PTMA, WNK1, LCE2B, KLRA1P,
GMPPB, EGR4, HSF4, SPG21, KLHL41, PPP4R3A, HCG4B, CLCN1, TRIM28, TREX2, APAF1, ARSD, IFITM1, CZIB, SFSWAP, FGF12, LILRB3, XCL1, SZRD1, TRPC6, UBE2L6, RAB8B, MTMR3, P2RX3, RNF167,
STAMBPL1, LINC01558, PSMB2, ACVR1B, GRAP, GNPAT, CRYBG2, GOLGA8H, STAT5B, CEP135, ARMC6, ABI2, ZNF480, RPL26, SYT5, TROAP, FUS, CAPN10, IPPK, TMC7, PTPN6, OGG1, AUP1, LDB3, GOLGA3,
TNRC6B, SRPK2, GAPDH, TRAPPC14, ZNF426, NDRG3, API5, OPRD1, TESPA1, NUCB2, HCG9, LAG3, ZNF407, GPR52, PAK5, CTRB2, OGFR, GSS, DNAJB12, ARHGAP33, PRG4, PDE4C, GBF1, GMPS, HDAC7,
MON2, SP100, CCDC71, PARD6B, ZNF93, GFOD1, PTPN2, GTF2H3, ZNF688, RAB11FIP5, PEX5, ADNP2, CACTIN, ZNF331, THOC5, KIAA0894, CRISP1, CYP7A1, HMGXB3, BPESC1, GTF3C4, CSRNP2, USP5, POLR2J4, GABRR2,
TP53AIP1, TERF2, DECR2, ZNF512B, MAST2, GUCY1B2, BBLN, CDK5RAP3, PCBP1, CC2D1A, DIAPH1, DNAJC4, UBXN1, TERF2IP, BTN1A1, HAMP, RBBP6, HTR4, POLR2A, YARS2, TOP1, JRK, MYRIP, MYBL2, EEF1AKMT2,
H2AC17, TYMS, CD99, BMP8B, NGLY1, SCMH1, ITGB7, MYH15, MMRN2, TNPO2, RAD23A, H2BC3, MAX, PRDM4, FOXK2, HDAC3, PGR, UBE2W, RGS19, BLM, ARHGAP4, KIFC1, TMED1, SPAG5, HECW1,
PAK4, PNLIPRP2, UTS2, TUBB, PLCD1, GPI, MAP3K10, CHD4, ADH1B, TACR3, PLAAT2, MINAR1, RAC2, PDX1, HROB, LIME1, NECAB3, HOXB1, ICAM3, PPP2R1B, MED1, ZNF629, PARG, MTMR7, DDX54,
POU2F2, R3HDM2, SPTBN1, USH2A, SATB1, ARAP1, SRSF1, PKNOX1, AKAP7, PRRC2A, DIDO1, GSK3A, ADA, RAG1, SERF2, DAZAP1, ZWILCH, TP53BP1, TNPO3, RECK, COA4, NUSAP1, CWH43, CBFB, DNAAF1,
SNUPN, PCSK7, SRF, NPEPL1, HEMK2, MRE11, B3GALT2, FAM53B, P2RX6, BTNL3, CLTC, SLC26A4, ZFP36L2, RIF1, SYT13, DAPK2, MSR1, LPO, COQ8B, ALPL, CTAGE11P, UTY, IGHV5-78, NLGN3, SERPINB4,
KRT33B, NCR1, LY9, RPGRIP1, TAPT1, MLXIPL, TBX1, CHRNA3, CCNP, IGLV2-23, ALPG, ZNF423, DAB1, H4C2, NIPAL2, UGT2B17, LRRC37A4P, PTPRCAP, CRYBB2, AQP9, SIT1, CNPY4, CCL27, GAL3ST4, FOXH1,
H2AJ, ODAM, ARHGAP45, ACSM5, EXOSC1, ADGRF5, WT1-AS, CD84, CACNA2D3, TUBAL3, SZT2, PTPN7, C10orf95, SLC34A1, CASR, ADAM29, MMP19, IL37, MYOZ2, TFCP2L1, CD3G, FCGR3B, OR52A1, PFKFB4, WAS,
DGKB, SLC38A4, PMCH, GPA33, DCHS2, ARHGEF28, DSCAM, UBASH3A, SPACA1, ATP1A3, NRXN2, AIRE, LGALS9, ADH7, PP14571, MDM2, GOLGA2P5, PRLR, MGC2889, NCKAP1L, CA7, H2BC15, GFI1, ARHGEF15, GIMAP5,
GIMAP6, SSTR2, ATP1B2, GRIA1, HSD3B1, CD300A, VPREB1, UNC13A, TRAC, RUNDC3A, TNNT2, PRODH2, PDYN, OR1A2, CROCC, RSPH6A, CD1B, CD1A, LRRTM4, HPCAL4, ZNF506, PVT1, CD93, AKAP5, PVRIG,
ELAVL4, TLE6, LINC00260, PIK3CG, CACNA1S, PGC, CFTR, OVOL1, ZNF460, MUC3B, GPR135, CNTN6, VSIG4, ASB4, TRMT9B, CEACAM3, SPRR2B, SEMA4A, ERC2-IT1, SLC7A10, NAT2, DES, TTTY14, ADGB, NKX6-1,
PDE11A, RNASE2, RGS12, CLEC4E, PRRG4, PHF20L1, ERO1A, RND1, GRM8, LAMA1, CALY, KCNJ9, ZSCAN9, KLHL35, AGER, SRRM1, RPA3, SMAD5-AS1, CCDC177, TEC, GARNL3, PITX3, PPDPF, RUNX2, HSPA6,
DUOX1, PHF2, CKM, PSME2, CFHR2, BCAS1, GIPR, TRPC5, CYP2E1, FUT9, RPA4, LARP7, ENTPD3, PCDHB8, ARFGAP1, SIRT2, CD34, NELFCD, IL10, GUCA1A, TUBA3C, TMPO, TNFRSF13B, STX10, MEP1B,
ZNF91, GRAMD1C, RANBP1, POFUT1, EPX, DDX11, PRR14, SRCAP, FMOD, KDR, TFR2, NOL6, SUPT5H, RNF113A, TAF15, ZNF839, RSRC1, AP1B1, CCDC70, RNF4, SH3PXD2A, RNASEH2A, ZFP2, CRIP1, STK3,
RWDD3, KLHL4, LRP6, GSTCD, POLR2C, MUC8, KCNC4, TCTN2, RAB3GAP2, AFTPH, RBM26, RBBP9, THOC2, ATG2A, CABYR, ZNF672, PARPBP, SNAPC3, EXOC2, GTF2I, MXD3, RFPL1, SLC25A44, HLA-DOA, PRPF19,
IL1RAPL2, PTPN22, EGLN2, SCN10A, RNPEPL1, STMN1, RIMS1, DFFA, KCNJ6, ZSWIM8, MGAT5, GNA13, POU2F3, MAP3K1, TUBA4B, APOBEC3C, DYRK4, NSUN5, KRT4, AGTR2, PXMP2, PRAF2, CDHR1, EXOC5, NFATC3,
LIG4, VPS50, SUV39H2, CNTNAP2, COL10A1, ZNF236, NPHP1, C2CD2L, SGCD, DYNLRB1, ALPK1, KLF1, PTGES2, UBE2O, ATP2B3, FGF23, MS4A5, FAM222B, UFSP2, GNAS, ESR2, RPS6, SIX6, PIK3C2G, PTPRT,
IFNAR2, CCDC28B, TMOD2, GIPC1, LSM1, ABCB9, EFCC1, POU5F1P3, SHFL, ATP9A, DNAJC28, TNFAIP8, RPS28, RLN1, CYP19A1, PCSK2, MAPK8IP3, CLEC1A, MOGAT2, DNMT3B, SDK2, CEP290, SF3A3, BLMH, EXO1,
EPYC, BTBD18, BIRC7, RBM10, CMA1, CEP63, NPR1, ZFPL1, TPMT, PRKD2, USP39, TLE5, TLE1, VNN1, FRS3, TRDV3, HNRNPH3, MEA1, HOXC13, SLC4A8, SCAP, KDM4B, CYP4A22, IL2, PUS7L,
IFRD2, WDR76, FLJ11710, SEC14L4, CLSTN3, PEX16, KLF12, UXT, PHAF1, REG1CP, LAX1, IQCK, ZNF43, ATXN2, PMM2, ITGA5, ADGRB3, DCAF11, PRKCB, TCF7, SLC13A2, DPEP3, MYT1, NUP42, FBXL2,
OR2S2, NAT8, DDR1-DT, TSPO2, FAM13C, ARAF, CBFA2T2, NOP56, SLAMF7, BBOF1, KCND3, CEP295, FAM168A, CD8B, ZGPAT, MYOD1, MAP3K7, TMEM164, PRKCH, MGAT3, PRKCSH, PMCHL1, LAIR2, SRD5A2, CNTLN,
FAM30A, CCL21, PIWIL1, ITGAX, SNAP91, SYP, SAMSN1, DCAF1, CD247, CD28, ADGRD2, IGLL1, NR5A1, DEFA5, ANKRD55, ZNF334, TEX15, SNCG, NRIP2, CHI3L2, ANP32CP, APOC4, ARG1, SULT2A1, LAIR1,
SLC6A16, OLFML1, MAP3K19, SLCO2A1, GPR12, SYN1, EDN3, AZGP1P1, CLIC5, TFAP2B, GRK3, HS3ST2, GBA3, TSPAN32, PLEKHA8P1, CALML3, FUT3, LDLRAD4, SLC8A2, GRIK2, SLC19A3, KLHL25, MAP4K1, FXYD2, LCK,
TP53TG5, ENTREP2, KLHL28, CAMK1D, SLC26A10P, TAL1, MTTP, PTAFR, PON1, RCBTB2, DHX58, SEMA6D, ARHGEF4, ZNF747, KLRC3, CDX2, PTPRC, CCR6, SP140, S1PR4, LSP1, FRMD4A, SELL, LY6D, L3MBTL1,
MASP2, ANO2, KIR2DL4, SOHLH2, PROP1, CASP5, SOX3, NGFR, KSR1, KRT83, ZNF76, FAM149A, NFYA, GJA8, ACSF2, AHCTF1, CFHR4, DCAF7, SCN2B, GSE1, LYVE1, PRAMEF11, FMO4, LY6G6E, NSD2,
PCDHB12, COLGALT1, KRTAP1-1, ARHGEF26, EDA2R, DPH2, CPSF1, TMEM254, PRR34, FOLR3, CASP3, TMEM151B, TREML2, MYO19, PNMA2, MUC4, DMAC2, RNF216, CCDC102B, TTC4, LAMA2, IL36A, CTCF, RPL38, NAP1L4,
CNGB1, GPX5, EHHADH, EPB41, RAX, HMGB3P1, PRAMEF12, FRK, PSMD3, H3-4, ALX4, UTRN, ERCC5, TRMT44, SRR, BRME1, SLC39A1, IL16, GPR75, NUP214, STK4, TRPM1, RBBP4, ADPGK, TCF3,
DIP2A, BRD9, NXF2, UBTF, HAB1, NCAPG, NUBP2, CXCL11, LSM6, ATRNL1, ARID1A, XPNPEP1, DKK2, COL11A2, RAPGEF1, R3HCC1, FTO, IL9, MYO3A, GNMT, CACNG2, PFDN1, ADCYAP1, MAGEB4, MYOM1,
FPR1, MED13L, SIGIRR, SLCO4C1, CPLX2, SLC6A2, EP400, CIRSR, MLX, RPS6KA1, KCNK10, PXMP4, POLA2, BAG6, HSPBP1, GNAI2, RYR2, SRSF4, SUGP2, RAB3A, IDH2, IL33, CDH9, USP19, DSCC1,
ANKRD36, GLRX5, SFTPB, STEEP1, EIF4B, WNT11, FCGR1A, CAPZA1, TEX261, P2RY14, SLC6A20, TAPBP, TPX2, CBLL1, KPTN, NDEL1, POU5F1P4, ECE1, ACTR1B, FOLH1, ABCB11, INTS11, ASF1B, MICU1, SNX19,
SMOX, PSME3IP1, POLDIP2, DNAJC1, DGKZ, SETDB1, FNBP1, TSR3, ZNF214, JPT1, C9orf78, PRPF6, TMEM187, PCF11, RBM38, FAM193B, GYPC, RPS14P3, MEGF8, SHPK, ACO2, LILRA1, CMKLR2, ZNF282, IFT74,
NDUFAF7, ENTPD5, CCR5, SLC25A12, CORO7, ZFP69B, CD2BP2, KCNK5, SIGLEC7, C1orf35, KIR2DS1, IL2RG, TMEM156, MAB21L2, DLG2, CXCR5, NFATC4, LIMD2, ITGA4, WNT2, INSL4, CD27, BCL2L11, CA5B, RPAIN,
SCNN1B, CYP3A5, TAT, MFSD11, SLC6A11, CSF2RB, ATP6V0A4, TBC1D29P, CD86, MYCN, GRIK5, ADAM22, HOXD13, TRAF3IP3, IGHD, KIF1A, GPD1, CLEC2D, PDE8B, CD22, EBI3, STAP1, KANSL3, NCR2, ATP1A2,
ASGR2, ZAP70, LGALS2, GPR183, HPGD, CYP4F12, SMA4, HYAL4, FABP1, CD1D, CD19, LY86, SIX3, FLG, ZNF280A, ESM1, CD79A, TLR6, SH3TC2, CDSN, C6, IL1RN, CYP2A7P1, MASP1, CEACAM5,
ACAP1, H4C8, FGA, CD72, PKLR, GRK6, ZNF614, ZNF37BP, ARID3B, CYTH4, MAS1, FBXW4P1, CRYGB, ZNF646, CR1, HPX, PFKFB1, DRC4, ARHGEF7, LCN1, PDCD1, CD69, PROC, ADARB2, CABP1,
HK2, SIGLEC5, ATG4B, DNAH9, KIAA0485, NDOR1, ADAMTS12, APBA1, AQP5, USP29, TMPRSS5, TEX13A, PRF1, ANXA2P3, IL3RA, F13A1, ACRV1, UNC93A, LDHAL6B, FAM117A, SYT12, RUNDC3B, SAMD9, ZNF419, COX7C,
IQSEC3, DUS2, IMPG2, SPIN2A, EFHC2, ABCG5, SSRP1, CLK2, IL25, SLC22A2, CCL25, DSCR4, CYP2B7P, DDX27, CD79B, RIN1, ANKRD1, CHAF1A, MIR622, PHACTR4, TACC3, AHI1, FUT6, SLC6A4, CPPED1,
FARSA, APOBEC3A, BARX1, HAUS5, TMEM214, DMRT1, PADI1, TMEM176A, MACF1, BCOR, TNNI2, INSIG2, NKIRAS2, OMD, FLII, TCOF1, CCDC88A, SPON1, PSD, IRAK3, TCF25, NELL1, NUDT2, YTHDC1, ZNF268,
SF3B3, PRKAB1, SCN1A, SPSB1, BRDT, SPATA2L, B3GALT5, GNAQ, PITPNM3, MAPKAPK5, ADH1A, YEATS4, SCT, REV1, HLA-F, CTDSP1, INTS3, DAZL, SET, FOLR2, SPAG6, STX16, SMAD6, RGR, AQP4,
AMACR, SULT1E1, TNKS2, CCNB2, EIF5A, SST, MBNL3, NSFL1C, GADD45GIP1, HILPDA, PCDHGA11, RAB27B, CHRNB2, CLCN7, ZBTB7A, CBX5, SOX30, TACR1, STRN4, USP20, TLR5, AATF, UBTD1, INO80B, MAPK8IP2,
DENND5B, CACNA2D2, INTS14, TRIM17, UGT2B15, CRCP, TUBB7P, EXOSC7, FAXDC2, TATDN2, KLK3, FCHO1, H1-10, TAOK2, TBKBP1, CCL5, RAF1, ZFP36, GZMK, TFDP2, MAP3K8, OVOL2, ALOXE3, LOC399491, SDHAP1,
ESR1, APOC3, ARHGAP11A, RREB1, MGAT4A, BRD3, FOXC2, TOP2A, ANKRD2, RBM42, GIGYF2, BLOC1S1, CHST11, CILK1, CYP17A1, PYHIN1, DENND4B, NR5A2, HOXD3, YEATS2, ACOT8, DRD2, CYP2C9, RIC3, MDFI,
SNRPE, KCNS1, IGLL3P, GRM6, KIF15, PLEKHG6, ACAD10, LCT, FLT1, FGF6, AGFG2, NKG7, PIPOX, PER1, CHST4, GSDMB, NYX, PSG1, TF, TG, FGB, HLA-DQA1, SEC14L2, STAT5A, POU2AF1,
CDH15, HMGCS2, CXCR4, TNF, ARHGAP25, C5AR1, VTCN1, FEV, ADAM28, MAST4, ITIH2, JCHAIN, S100A9, IGHM, CRH, RPS6KA6, TNFRSF9, FABP3, KCNJ8, ALB, CCKAR, EDA, PTTG2, DEFB1, DAO,
ATP2B2, PGLYRP4, ARHGAP15, LTB, TMEM40, CAPN9, YPEL1, KHDC1L, PLPPR3, CDKN2D, FLT4, RUNX1-IT1, SCN9A, POPDC2, STAB2, IGLJ3, SPTB, APOOL, FAM162A, PLEKHM1, TAPBPL, SLC22A3, HLA-G, MEG3, TLX1,
CFB, ACTL6B, NPLOC4, ZBTB3, LILRB4, ZNF292, CEND1, TBCD, RPH3A, LRP1, HPS6, BAP1, CARF, AP4S1, FADS2, CDC37, CENPE, PAH, SLC25A21, BCKDHB, EVI2B, ALPK3, FANCI, USP24, TNK1,
ARHGEF2, SCGB1D1, STEAP4, DRP2, TUSC2, FRZB, NAALAD2, ZG16, SELENOW, SEMA3D, DHX32, RPL4, SMAD9, DYNC2LI1, PLCG2, KDM3A, RAB3D, CAB39, CCDC121, SOX15, ASH1L, GRM1, FKBP8, FH, BRD7,
CLSPN, SGSM3, MAGIX, POLD2, APOL3, PI4KB, USP6, NRAP, ASCL3, CHRNA6, IL10RB, RRP8, LANCL2, MRC2, CAPRIN1, PMF1, KCNJ16, SNX5, RORC, CCL16, MAP1LC3C, PPIE, VGLL1, MYL6, MYT1L,
ATF6, SCAF11, MKNK2, BRCA2, ZNF22, SAFB, SPINT3, MIS18BP1, TNK2, PCCA, ADAR, ZBTB40, SCG3, MMP24, APOBEC1, AQP1, SLC17A4, C6orf47, SSR4, PLK3, MOSPD3, ELP6, GTF2A1, HOXD12, APOBEC3G,
KAT7, HNRNPL, RNFT1, TBX10, BLZF1, NRF1, SCN7A, USE1, ANXA13, SNAI1, KCNJ3, RPP30, BARX2, NF2, TTLL5, IGSF9B, NHERF1, CIAO1, FERRY3, HEY2, HTR1E, FIP1L1, SPRY1, YLPM1, THOC1,
BRWD1, PNRC1, SNX11, UBQLN4, GRWD1, MCM5, RPA1, ATG3, PRCC, B3GALT4, NREP, LRP5L, XRCC5, RALGDS, CES1P1, ADRB3, MYNN, RIOK2, BCL7C, COX10, AKR1D1, LCP1, CLDN14, SF3B1, DRG1,
TRPC4AP, UCP2, GAB1, RFC1, ZNF35, PLA2G5, RBM6, PAIP2B, PLD2, SV2B, H2BC11, STX17, ALPP, PACRG, CLUL1, SLC15A2, MPPED2, DCTN2, CTSG, GPR45, TYMP, PTPRB, CARD8, EDAR, DLEC1,
IL36RN, COL14A1, IL24, N4BP2L1, HOXA7, MUC13, RASGRP1, POU3F2, CBFA2T3, PDE5A, CD37, TENM1, ETV6, HMX1, FBLN2, GABRA2, DPEP1, GABBR2, NDST3, XDH, CYTIP, LRRTM2, SELPLG, SCRG1, SORBS1,
PCP4, KCNJ15, KBTBD4, GFRA2, ZNF557, VGF, AHSG, RGS13, SLC34A2, CCDC170, NUBPL, AZGP1, DR1, TEKT2, PPEF1, SF3A1, IFNW1, CRTAC1, HIP1R, GPR50, NFASC, SLC4A1, RUNX1T1, COL4A3, FPR2,
CELF3, HBZ, PPME1, SEC31B, NTM, NRDC, CD96, RBBP8, PEX14, BTN3A1, CLPB, KRTAP5-8, SUN2, HMGB1, NFKB1, SFTPA2, ZMYM2, IFNA2, CYP4A11, CFAP410, INE1, ZNF562, PGF, NFX1, GABRA6,
CEP70, ABCA12, KCNMB1, ITGA1, KPNA5, TMEM176B, SULT1C2, SMC2, HEATR3, ANKRD36B, RAVER2, PCDH1, CA6, PLEKHM2, ZNF443, C11orf21, WDR33, NCAPD3, MMP13, RFXANK, EPHB1, NSUN5P1, ZNF277, SLC66A1, STARD5,
PPIA, PIEZO1, NXF1, HUNK, WASF2, ING1, INPP4A, SETD3, PSMA5, CD83, KNG1, TBC1D5, PLA2G2A, GJD2, PHF14, SEPTIN4, GAP43, TWF2, IL18R1, SLC39A8, ZBTB17, ATOSB, HAS1, TBC1D1, COX8A,
SPIB, P2RY13, CELA2B, STIP1, KLK13, ALDH3B2, MFSD6, ZKSCAN3, ACADVL, MAGEA8, AAAS, CDR2, UPK1B, PTH2R, HAP1, RPL35A, ADCY8, INTS8, DVL2, THSD7A, MAU2, SLC6A1, ATXN10, LOC51145, CCDC198,
DBR1, SLITRK2, IFT140, GATA2, CYLC2, GNL3, RGN, JADE3, HFE, TFEC, ATP11B, CNOT3, SLC4A5, ZNF551, NOVA1, SCN11A, ABHD17A, RPS4X, VWA8, RBL1, C2orf72, ANXA6, PMP2, DOCK9, KCNAB1,
ZC3H11A, TMEM131L, PAX2, ZNF273, SCUBE2, CASKIN2, ZMYM3, PBX2, ROM1, CUBN, CRLF2, EAF2, SERGEF, SHC3, SAGE1, TMC5, RGS1, KLK7, NFATC1, XIST, IRAG2, SFI1, SCN3A, MFNG, SSX3
